Absent speech (part 1 of 2)
Homo sapiens, Human Phenotype Ontology gene annotations

Complete lack of development of speech and language abilities.

Identifier: HP:0001344
Synonyms: Absent speech development; Lack of language development; Lack of speech; No speech development; No speech or language development; Nonverbal
Parent terms: is a Delayed speech and language development

Genes with this phenotype in their diseases (482):
- SLC9A6 (solute carrier family 9 member A6): Christianson syndrome (ORPHA:85278, very frequent); Christianson syndrome (OMIM:300243, 11/11)
- POLR3K: leukodystrophy, hypomyelinating, 21 (OMIM:619310, 1/2)
- UBE4B: 1p36 deletion syndrome (ORPHA:1606, very frequent)
- UBA5: developmental and epileptic encephalopathy, 44 (OMIM:617132, 8/9)
- PIGA: NEURODEVELOPMENTAL DISORDER WITH EPILEPSY AND HEMOCHROMATOSIS (OMIM:301072, 1/1); multiple congenital anomalies-hypotonia-seizures syndrome 2 (OMIM:300868, 1/1)
- TCTN2: Joubert syndrome 24 (OMIM:616654)
- WDR37: neurooculocardiogenitourinary syndrome (OMIM:618652, 4/4)
- CACNA2D1: developmental and epileptic encephalopathy 110 (OMIM:620149, 2/2)
- PYCR2: PYCR2-related microcephaly-progressive leukoencephalopathy (ORPHA:481152, very frequent); leukodystrophy, hypomyelinating, 10 (OMIM:616420)
- TGIF1: Midline interhemispheric variant of holoprosencephaly (ORPHA:93926, frequent); Lobar holoprosencephaly (ORPHA:93924, very rare); Alobar holoprosencephaly (ORPHA:93925, frequent); 1 more
- KCTD7 (potassium channel tetramerization domain containing 7): progressive myoclonic epilepsy type 3 (OMIM:611726, 2/2)
- GOT2: developmental and epileptic encephalopathy, 82 (OMIM:618721, 3/4)
- PACS1 (phosphofurin acidic cluster sorting protein 1): Schuurs-Hoeijmakers syndrome (OMIM:615009); Schuurs-Hoeijmakers syndrome (ORPHA:329224, occasional)
- GABRB2: developmental and epileptic encephalopathy 92 (OMIM:617829)
- AP3B2: developmental and epileptic encephalopathy, 48 (OMIM:617276, 4/12)
- EARS2: leukoencephalopathy-thalamus and brainstem anomalies-high lactate syndrome (OMIM:614924, 7/12)
- MRPS34: combined oxidative phosphorylation deficiency 32 (OMIM:617664, 3/6)
- FRRS1L: developmental and epileptic encephalopathy, 37 (OMIM:616981, 8/8)
- BCL11B: immunodeficiency 49 (OMIM:617237)
- NOTCH3: autosomal recessive cerebral arteriopathy with subcortical infarcts and leukoencephalopathy 1 (OMIM:621295, 2/17)
- USP7: Hao-Fountain syndrome due to USP7 mutation (OMIM:616863); Hao-Fountain syndrome due to 16p13.2 microdeletion (ORPHA:500055, occasional)
- GTPBP2: Jaberi-Elahi syndrome (OMIM:617988, 5/6)
- TMEM231: Joubert syndrome 20 (OMIM:614970, 3/3)
- GRIN2D: developmental and epileptic encephalopathy, 46 (OMIM:617162)
- WBP4: NEURODEVELOPMENTAL DISORDER WITH HYPOTONIA, FEEDING DIFFICULTIES, FACIAL DYSMORPHISM, AND BRAIN ABNORMALITIES (OMIM:620852, 4/8)
- TBCK (TBC1 domain containing kinase): hypotonia, infantile, with psychomotor retardation and characteristic facies 3 (OMIM:616900, 18/24)
- ARID1A: Coffin-Siris syndrome (ORPHA:1465, occasional)
- SMARCA2 (SWI/SNF related BAF chromatin remodeling complex subunit ATPase 2): intellectual disability-sparse hair-brachydactyly syndrome (OMIM:601358)
- ADNP (activity dependent neuroprotector homeobox): ADNP-related multiple congenital anomalies - intellectual disability - autism spectrum disorder (OMIM:615873, 1/10)
- SMARCB1: Coffin-Siris syndrome (ORPHA:1465, occasional)
- IQSEC2: Severe intellectual disability-progressive postnatal microcephaly-midline stereotypic hand movements syndrome (ORPHA:397933, occasional)
- TRAPPC11: TRAPPC11-related limb-girdle muscular dystrophy R18 (ORPHA:369840, frequent)
- KIF15: 21q22.11q22.12 microdeletion syndrome (ORPHA:261323, frequent)
- PUS3: Severe growth deficiency-strabismus-extensive dermal melanocytosis-intellectual disability syndrome (ORPHA:488627, occasional)
- PPIL1: pontocerebellar hypoplasia, type 14 (OMIM:619301, 8/9)
- ODC1: Global developmental delay-alopecia-macrocephaly-facial dysmorphism-structural brain anomalies syndrome (ORPHA:544488, occasional)
- GCDH: glutaryl-CoA dehydrogenase deficiency (OMIM:231670, 5/7)
- GABBR2: neurodevelopmental disorder with poor language and loss of hand skills (OMIM:617903, 1/1); developmental and epileptic encephalopathy, 59 (OMIM:617904, 2/2)
- LMNB1: microcephaly 26, primary, autosomal dominant (OMIM:619179, 2/7)
- RAB3GAP2 (RAB3 GTPase activating non-catalytic protein subunit 2): Warburg micro syndrome 2 (OMIM:614225, 1/1)
- ATP10A: Angelman syndrome due to imprinting defect in 15q11-q13 (ORPHA:411515, occasional)
- PPP3CA: developmental and epileptic encephalopathy 91 (OMIM:617711, 3/6)
- POGZ: White-Sutton syndrome (ORPHA:468678, occasional)
- RALGAPA1: neurodevelopmental disorder with hypotonia, neonatal respiratory insufficiency, and thermodysregulation (OMIM:618797, 4/4)
- NAV3: neurodevelopmental disorder with poor or absent speech, dysmorphic facies, and behavioral abnormalities (OMIM:621182, 1/3)
- ARFGEF1: developmental delay, impaired speech, and behavioral abnormalities, with or without seizures (OMIM:619964, 1/1)
- TUBA8: Polymicrogyria with optic nerve hypoplasia (ORPHA:250972, very frequent)
- GNS: mucopolysaccharidosis type 3D (OMIM:252940)
- WDR45B (WD repeat domain 45B): neurodevelopmental disorder with spastic quadriplegia and brain abnormalities with or without seizures (OMIM:617977)
- TBCD: Early-onset progressive diffuse brain atrophy-microcephaly-muscle weakness-optic atrophy syndrome (ORPHA:496641, frequent); early-onset progressive diffuse brain atrophy-microcephaly-muscle weakness-optic atrophy syndrome (OMIM:617193, 2/7)
- AFG2A (AAA ATPase AFG2A): microcephaly-intellectual disability-sensorineural hearing loss-epilepsy-abnormal muscle tone syndrome (OMIM:616577, 13/13); Microcephaly-intellectual disability-sensorineural hearing loss-epilepsy-abnormal muscle tone syndrome (ORPHA:457351, frequent)
- TKT: Transketolase deficiency (ORPHA:488618, frequent); transketolase deficiency (OMIM:617044, 2/5)
- SLC38A3: developmental and epileptic encephalopathy 102 (OMIM:619881, 10/10)
- UBE3B: oculocerebrofacial syndrome, Kaufman type (OMIM:244450, 4/4)
- DPF2: Coffin-Siris syndrome (ORPHA:1465, occasional)
- TMEM147: neurodevelopmental disorder with facial dysmorphism, absent language, and pseudo-pelger-huet anomaly (OMIM:620075, 8/22)
- ST3GAL5: GM3 synthase deficiency (OMIM:609056)
- PLAA: neurodevelopmental disorder with progressive microcephaly, spasticity, and brain anomalies (OMIM:617527, 6/6)
- HSPG2: 1p36 deletion syndrome (ORPHA:1606, very frequent)
- ELFN1: Dursun-Ozgul neurodevelopmental syndrome (OMIM:621344, 10/10)
- SCN3A: developmental and epileptic encephalopathy, 62 (OMIM:617938)
- TBCE: encephalopathy, progressive, with amyotrophy and optic atrophy (OMIM:617207, 2/6)
- PIGW: hyperphosphatasia with intellectual disability syndrome 5 (OMIM:616025)
- NEXMIF: X-linked intellectual disability, Cantagrel type (OMIM:300912, 1/1); X-linked intellectual disability, Cantagrel type (ORPHA:85277, very frequent)
- FGF13 (fibroblast growth factor 13): X-Linked Intellectual Developmental Disorder 110 (OMIM:301095, 1/3)
- TIMM50: 3-methylglutaconic aciduria type 9 (OMIM:617698); 3-methylglutaconic aciduria type 9 (ORPHA:505216, occasional)
- MBOAT7: intellectual developmental disorder, autosomal recessive 57 (OMIM:617188, 9/16)
- PTCH1: Midline interhemispheric variant of holoprosencephaly (ORPHA:93926, frequent); Lobar holoprosencephaly (ORPHA:93924, very rare); Alobar holoprosencephaly (ORPHA:93925, frequent); 1 more
- KIAA0586: Joubert syndrome with Jeune asphyxiating thoracic dystrophy (ORPHA:397715, occasional)
- TOGARAM1: Joubert syndrome 37 (OMIM:619185, 1/5)
- NEDD4L: periventricular nodular heterotopia 7 (OMIM:617201)
- TCF4: Pitt-Hopkins syndrome (OMIM:610954, 9/10); Pitt-Hopkins syndrome (ORPHA:2896, frequent)
- DALRD3: developmental and epileptic encephalopathy, 86 (OMIM:618910, 2/2)
- ABHD16A: spastic paraplegia 86, autosomal recessive (OMIM:619735, 4/4)
- DISP1 (dispatched RND transporter family member 1): Midline interhemispheric variant of holoprosencephaly (ORPHA:93926, frequent); Lobar holoprosencephaly (ORPHA:93924, very rare); Alobar holoprosencephaly (ORPHA:93925, frequent); 1 more
- GLI2: Midline interhemispheric variant of holoprosencephaly (ORPHA:93926, frequent); Lobar holoprosencephaly (ORPHA:93924, very rare); Alobar holoprosencephaly (ORPHA:93925, frequent); 1 more
- MPDU1: MPDU1-congenital disorder of glycosylation (OMIM:609180)
- MED12: blepharophimosis - intellectual disability syndrome, MKB type (OMIM:300895, 3/5)
- BORCS8: neurodegeneration, infantile-onset, with optic atrophy and brain abnormalities (OMIM:620987, 3/3)
- RAB11B: neurodevelopmental disorder with ataxic gait, absent speech, and decreased cortical white matter (OMIM:617807, 5/5)
- PARS2: developmental and epileptic encephalopathy, 75 (OMIM:618437, 3/3)
- GSX2: diencephalic-mesencephalic junction dysplasia syndrome 2 (OMIM:618646, 2/2)
- UBE3A: Angelman syndrome (OMIM:105830, 27/27); Angelman syndrome due to maternal 15q11q13 deletion (ORPHA:98794, occasional); Angelman syndrome due to imprinting defect in 15q11-q13 (ORPHA:411515, occasional)
- NSRP1: neurodevelopmental disorder with spasticity, seizures, and brain abnormalities (OMIM:620001, 3/6)
- ELP2: intellectual developmental disorder, autosomal recessive 58 (OMIM:617270, 2/2)
- TMCO1 (transmembrane and coiled-coil domains 1): craniofacial dysmorphism, skeletal anomalies, and impaired intellectual development 1 (OMIM:213980, occasional)
- GRIK2: neurodevelopmental disorder with impaired language and ataxia and with or without seizures (OMIM:619580, 2/11)
- RMND1: combined oxidative phosphorylation defect type 11 (OMIM:614922)
- EEF1A2: autosomal dominant intellectual developmental disorder 38 (OMIM:616393, 2/2); developmental and epileptic encephalopathy, 33 (OMIM:616409, 1/1)
- CAMK2B: intellectual developmental disorder, autosomal dominant 54 (OMIM:617799, 3/10)
- ADSL: Adenylosuccinate lyase deficiency (ORPHA:46, very frequent)
- UNC80: hypotonia, infantile, with psychomotor retardation and characteristic facies 2 (OMIM:616801, 4/4)
- GRIN1: neurodevelopmental disorder with or without hyperkinetic movements and seizures, autosomal recessive (OMIM:617820, 2/2); neurodevelopmental disorder with or without hyperkinetic movements and seizures, autosomal dominant (OMIM:614254, 1/4)
- IKZF2: ICHAD syndrome (OMIM:621234, 1/1)
- PIGP: developmental and epileptic encephalopathy, 55 (OMIM:617599)
- CYFIP2: developmental and epileptic encephalopathy, 65 (OMIM:618008, 4/4)
- GFM2 (GTP dependent ribosome recycling factor mitochondrial GFM2): Combined oxidative phosphorylation defect type 39 (ORPHA:565624, frequent)
- KCNH1: Temple-Baraitser syndrome (ORPHA:420561, frequent)
- SHROOM4: X-linked intellectual disability, Stocco Dos Santos type (ORPHA:85288, occasional)
- CNNM2: hypomagnesemia, seizures, and impaired intellectual development 1 (OMIM:616418, 2/6)
- GRIN2B: developmental and epileptic encephalopathy, 27 (OMIM:616139, 2/2)
- MACF1: lissencephaly 9 with complex brainstem malformation (OMIM:618325, 4/9)
- PIGG (phosphatidylinositol glycan anchor biosynthesis class G (EMM blood group)): Early-onset epilepsy-intellectual disability-brain anomalies syndrome (ORPHA:488635, occasional); intellectual disability, autosomal recessive 53 (OMIM:616917, 1/5)
- RAB18: Warburg micro syndrome 3 (OMIM:614222, 2/12)
- SLC39A14: hypermanganesemia with dystonia 2 (OMIM:617013, 1/9)
- EIF2AK2: leukoencephalopathy, developmental delay, and episodic neurologic regression syndrome (OMIM:618877, 3/9)
- SCN1A: developmental and epileptic encephalopathy 6B (OMIM:619317, 8/9)
- PRKCZ: 1p36 deletion syndrome (ORPHA:1606, very frequent)
- SOX11: Coffin-Siris syndrome (ORPHA:1465, occasional)
- SLC35B2: leukodystrophy, hypomyelinating, 26, with chondrodysplasia (OMIM:620269, 1/2)
- CLIC2: X-linked intellectual disability-cardiomegaly-congestive heart failure syndrome (ORPHA:324410, frequent)
- NR2F1: Optic atrophy-intellectual disability syndrome (ORPHA:401777, occasional)
- AP1S2: syndromic X-linked intellectual disability 5 (OMIM:304340, 10/21)
- USP27X: intellectual developmental disorder, X-linked 105 (OMIM:300984)
- HSD17B10 (hydroxysteroid 17-beta dehydrogenase 10): HSD10 disease, infantile type (ORPHA:391428, occasional)
- NALCN: hypotonia, infantile, with psychomotor retardation and characteristic facies 1 (OMIM:615419, 2/2)
- SKI (SKI proto-oncogene): 1p36 deletion syndrome (ORPHA:1606, very frequent)
- PCGF2: turnpenny-fry syndrome (OMIM:618371, 3/13)
- SLITRK2: intellectual developmental disorder, X-linked 111 (OMIM:301107, 1/8)
- MKS1 (MKS transition zone complex subunit 1): Meckel syndrome, type 1 (OMIM:249000, 1/1)
- KCNAB2: 1p36 deletion syndrome (ORPHA:1606, very frequent)
- STXBP1 (syntaxin binding protein 1): STXBP1-related developmental and epileptic encephalopathy (ORPHA:599373, occasional); developmental and epileptic encephalopathy, 4 (OMIM:612164, 2/5)
- DNM1L: DNM1L-related encephalopathy due to mitochondrial and peroxisomal fission defect (ORPHA:330050, frequent)
- SLC12A6: agenesis of the corpus callosum with peripheral neuropathy (OMIM:218000, 1/3)
- ATP6V1A: developmental and epileptic encephalopathy 93 (OMIM:618012, 2/4)
- MCCC1: 3-methylcrotonyl-CoA carboxylase 1 deficiency (OMIM:210200, 1/1)
- TRAPPC10: neurodevelopmental disorder with microcephaly, short stature, and speech delay (OMIM:620027, 3/8)
- SNRPN: Prader-Willi syndrome due to translocation (ORPHA:177907, occasional); Angelman syndrome due to imprinting defect in 15q11-q13 (ORPHA:411515, occasional)
- DPYSL5: Ritscher-Schinzel syndrome 4 (OMIM:619435, 6/8)
- PGAP2: hyperphosphatasia with impaired intellectual development syndrome 3 (OMIM:614207, 1/2)
- MFF: encephalopathy due to defective mitochondrial and peroxisomal fission 2 (OMIM:617086, 3/4)
- PLK4: microcephaly and chorioretinopathy 2 (OMIM:616171, 4/7)
- COPB1 (coat protein complex I subunit beta 1): Baralle-Macken syndrome (OMIM:619255, 2/6)
- DOHH (deoxyhypusine hydroxylase): neurodevelopmental disorder with microcephaly, cerebral atrophy, and visual impairment (OMIM:620066, 4/5)
- TFE3: intellectual developmental disorder, X-linked, syndromic, with pigmentary mosaicism and coarse facies (OMIM:301066, 2/2)
- SZT2 (SZT2 subunit of KICSTOR complex): developmental and epileptic encephalopathy, 18 (OMIM:615476, 2/3)
- NGLY1: Alacrimia-choreoathetosis-liver dysfunction syndrome (ORPHA:404454, frequent)
- SPTBN1: developmental delay, impaired speech, and behavioral abnormalities (OMIM:619475, 4/29)
- CASZ1: 1p36 deletion syndrome (ORPHA:1606, very frequent)
- MECP2: Rett syndrome (ORPHA:778, very frequent); X-linked intellectual disability-psychosis-macroorchidism syndrome (OMIM:300055, 3/3); intellectual developmental disorder, X-linked, syndromic, Lubs type (OMIM:300260, 22/25)
- GRM1: autosomal recessive spinocerebellar ataxia 13 (OMIM:614831, 1/1); Autosomal recessive congenital cerebellar ataxia due to MGLUR1 deficiency (ORPHA:324262, occasional)
- CNTNAP2: cortical dysplasia-focal epilepsy syndrome (OMIM:610042); CNTNAP2-related developmental and epileptic encephalopathy (ORPHA:163681, occasional)
- LGI1 (leucine rich glioma inactivated 1): developmental and epileptic encephalopathy 121 (OMIM:621475, 5/5)
- VPS11: leukodystrophy, hypomyelinating, 12 (OMIM:616683); VPS11-related autosomal recessive hypomyelinating leukodystrophy (ORPHA:466934, frequent)
- PIGN: multiple congenital anomalies-hypotonia-seizures syndrome 1 (OMIM:614080)
- SHH: Midline interhemispheric variant of holoprosencephaly (ORPHA:93926, frequent); Lobar holoprosencephaly (ORPHA:93924, very rare); Alobar holoprosencephaly (ORPHA:93925, frequent); 1 more
- ZIC2: Midline interhemispheric variant of holoprosencephaly (ORPHA:93926, frequent); Lobar holoprosencephaly (ORPHA:93924, very rare); Alobar holoprosencephaly (ORPHA:93925, frequent); 1 more
- MRPL12 (mitochondrial ribosomal protein L12): combined oxidative phosphorylation deficiency 45 (OMIM:618951, 1/1)
- GRIA1: intellectual developmental disorder, autosomal dominant 67 (OMIM:619927, 1/4); intellectual developmental disorder, autosomal recessive 76 (OMIM:619931, 1/1)
- TRRAP: developmental delay with or without dysmorphic facies and autism (OMIM:618454)
- GET4: congenital disorder of glycosylation, type IIy (OMIM:620200, 1/1)
- TRPM3 (transient receptor potential cation channel subfamily M member 3): neurodevelopmental disorder with hypotonia, dysmorphic facies, and skeletal anomalies, with or without seizures (OMIM:620224, 5/8)
- DYRK1A: Intellectual disability syndrome due to a DYRK1A point mutation (ORPHA:464311, frequent); DYRK1A-related intellectual disability syndrome due to 21q22.13q22.2 microdeletion (ORPHA:268261, frequent)
- NODAL: Midline interhemispheric variant of holoprosencephaly (ORPHA:93926, frequent); Lobar holoprosencephaly (ORPHA:93924, very rare); Alobar holoprosencephaly (ORPHA:93925, frequent); 1 more
- PRPS1: Arts syndrome (OMIM:301835)
- KLHL20: neurodevelopmental disorder with early-onset seizures, facial dysmorphism, and behavioral abnormalities (OMIM:621390, 6/6)
- HCN1: developmental and epileptic encephalopathy, 24 (OMIM:615871, 1/6)
- KDM5A: El Hayek-Chahrour neurodevelopmental disorder (OMIM:620820, 7/8)
- RAB5IF: craniofacial dysmorphism, skeletal anomalies, and impaired intellectual development syndrome 2 (OMIM:616994, 1/1)
- RNU2-2: developmental and epileptic encephalopathy 119 (OMIM:621304, 16/19)
- PSMC1: neurodevelopmental disorder with poor growth, spastic tetraplegia, and hearing loss (OMIM:620071, 3/3)
- HIKESHI: leukodystrophy, hypomyelinating, 13 (OMIM:616881, 1/6)
- DEGS1: leukodystrophy, hypomyelinating, 18 (OMIM:618404, 13/19)
- SNX14: Intellectual disability-coarse face-macrocephaly-cerebellar hypotrophy syndrome (ORPHA:397709, frequent); autosomal recessive spinocerebellar ataxia 20 (OMIM:616354, 5/7)
- ERLIN2: Recessive intellectual disability-motor dysfunction-multiple joint contractures syndrome (ORPHA:280384, very frequent); Autosomal spastic paraplegia type 18 (ORPHA:209951, frequent); spastic paraplegia 18b, autosomal recessive (OMIM:611225, 11/11)
- ACBD6: neurodevelopmental disorder with progressive movement abnormalities (OMIM:620785, 5/41)
- GABRD: 1p36 deletion syndrome (ORPHA:1606, very frequent)
- VPS33A: mucopolysaccharidosis-plus syndrome (OMIM:617303, 13/13); Mucopolysaccharidosis-like syndrome with congenital heart defects and hematopoietic disorders (ORPHA:505248, frequent)
- DCAF17: Woodhouse-Sakati syndrome (OMIM:241080, 1/1)
- INTS8: neurodevelopmental disorder with cerebellar hypoplasia and spasticity (OMIM:618572, 3/3)
- CLTC: intellectual developmental disorder, autosomal dominant 56 (OMIM:617854, 1/12)
- PRDM16: 1p36 deletion syndrome (ORPHA:1606, very frequent)
- CLP1 (cleavage factor polyribonucleotide kinase subunit 1): pontocerebellar hypoplasia type 10 (OMIM:615803, 1/2)
- PPFIA3: PPFIA3-related neurodevelopmental disorder (OMIM:621122, 2/5)
- EIF3F: intellectual developmental disorder, autosomal recessive 67 (OMIM:618295, 5/21)
- CCDC47: trichohepatoneurodevelopmental syndrome (OMIM:618268)
- HEPACAM: megalencephalic leukoencephalopathy with subcortical cysts 2B, remitting, with or without impaired intellectual development (OMIM:613926, 1/18)
- PURA: PURA-related severe neonatal hypotonia-seizures-encephalopathy syndrome due to a point mutation (OMIM:616158, 8/8)
- DAG1: Muscle-eye-brain disease with bilateral multicystic leucodystrophy (ORPHA:370997, frequent); muscular dystrophy-dystroglycanopathy (congenital with brain and eye anomalies), type A9 (OMIM:616538, 2/2)
- PPP2R5D: Houge-Janssens syndrome 1 (OMIM:616355, 5/11); Houge-Janssens syndrome type 1 (ORPHA:457279, frequent)
- SIK1: developmental and epileptic encephalopathy, 30 (OMIM:616341, 4/4)
- FRA10AC1: neurodevelopmental disorder with growth retardation, dysmorphic facies, and corpus callosum abnormalities (OMIM:620113, 2/5)
- OPHN1: intellectual developmental disorder, X-linked, syndromic, Billuart type (OMIM:300486, 1/5)
- AIMP2: leukodystrophy, hypomyelinating, 17 (OMIM:618006, 4/4)
- TBL1XR1: Pierpont syndrome (ORPHA:487825, occasional)
- SLC35A2: SLC35A2-congenital disorder of glycosylation (OMIM:300896, 3/3)
- EXOSC5: cerebellar ataxia, brain abnormalities, and cardiac conduction defects (OMIM:619576, 1/2)
- UFSP2: developmental and epileptic encephalopathy 106 (OMIM:620028, 4/8)
- SLC1A2: developmental and epileptic encephalopathy, 41 (OMIM:617105)
- TANGO2: recurrent metabolic encephalomyopathic crises-rhabdomyolysis-cardiac arrhythmia-intellectual disability syndrome (OMIM:616878, 1/1)
- CHMP1A: pontocerebellar hypoplasia type 8 (OMIM:614961)
- NCAPG2: Khan-Khan-Katsanis syndrome (OMIM:618460, 1/2)
- PRUNE1 (prune exopolyphosphatase 1): neurodevelopmental disorder with microcephaly, hypotonia, and variable brain anomalies (OMIM:617481, 15/15); PRUNE1-related neurological syndrome (ORPHA:544469, very frequent)
- WDR26: Intellectual disability-seizures-abnormal gait-facial dysmorphism syndrome (ORPHA:513456, occasional); Skraban-Deardorff syndrome (OMIM:617616)
- CRIPTO: Midline interhemispheric variant of holoprosencephaly (ORPHA:93926, frequent); Lobar holoprosencephaly (ORPHA:93924, very rare); Alobar holoprosencephaly (ORPHA:93925, frequent); 1 more
- KARS1: leukoencephalopathy, progressive, infantile-onset, with or without deafness (OMIM:619147, 6/7); Early-onset progressive leukoencephalopathy-central nervous system calcification-deafness-visual impairment syndrome (ORPHA:3240, frequent)
- KDM2B (lysine demethylase 2B): neurodevelopmental disorder with congenital cardiac defects and variable renal and ocular abnormalities (OMIM:621474, 1/1)
- HNRNPU: developmental and epileptic encephalopathy, 54 (OMIM:617391)
- WDR45: neurodegeneration with brain iron accumulation 5 (OMIM:300894, 2/5)
- ALG11: ALG11-congenital disorder of glycosylation (OMIM:613661)
- TTC5: neurodevelopmental disorder with cerebral atrophy and variable facial dysmorphism (OMIM:619244, 6/11)
- ZSWIM6: neurodevelopmental disorder with movement abnormalities, abnormal gait, and autistic features (OMIM:617865, 6/7)
- ATP6V0C: epilepsy, early-onset, 3, with or without developmental delay (OMIM:620465, 4/4)
- IREB2: neurodegeneration, early-onset, with choreoathetoid movements and microcytic anemia (OMIM:618451, 1/1)
- HDAC4: neurodevelopmental disorder with central hypotonia and dysmorphic facies (OMIM:619797, 3/6)
- ARID1B: Coffin-Siris syndrome (ORPHA:1465, occasional)
- DPYD: Dihydropyrimidine dehydrogenase deficiency (ORPHA:1675, occasional)
- SLC1A4: spastic tetraplegia-thin corpus callosum-progressive postnatal microcephaly syndrome (OMIM:616657, 2/2)
- FOXRED1: mitochondrial complex I deficiency, nuclear type 19 (OMIM:618241, 1/1)
- UGGT1: Congenital disorder of glycosylation, type IICC (OMIM:621381, 7/7)
- HID1: developmental and epileptic encephalopathy 105 with hypopituitarism (OMIM:619983, 6/6)
- TRPV6: hyperparathyroidism, transient neonatal (OMIM:618188, 1/6)
- EHMT1: Kleefstra syndrome 1 (OMIM:610253, 10/53)
- POLRMT: combined oxidative phosphorylation deficiency 55 (OMIM:619743, 2/8)
- YY1: Gabriele-de Vries syndrome (ORPHA:506358, occasional)
- UBTF: childhood-onset motor and cognitive regression syndrome with extrapyramidal movement disorder (OMIM:617672, 7/7); Childhood-onset motor and cognitive regression syndrome with extrapyramidal movement disorder (ORPHA:500180, frequent)
- UQCRQ: mitochondrial complex III deficiency nuclear type 4 (OMIM:615159)
- FOXG1: FOXG1 syndrome due to 14q12 microdeletion (ORPHA:261144, very frequent); FOXG1 disorder (OMIM:613454, 11/11)
- DPM2 (dolichyl-phosphate mannosyltransferase subunit 2, regulatory): Congenital muscular dystrophy with intellectual disability and severe epilepsy (ORPHA:329178, frequent)
- MDH2: developmental and epileptic encephalopathy, 51 (OMIM:617339, 2/2)
- CCT3: neurodevelopmental disorder with speech or visual impairment and brain hypomyelination (OMIM:621034, 2/2)
- SMARCD1: Coffin-Siris syndrome (ORPHA:1465, occasional)
- SHQ1: neurodevelopmental disorder with dystonia and seizures (OMIM:619922, 2/2)
- UFC1: neurodevelopmental disorder with spasticity and poor growth (OMIM:618076, 1/8)
- POMT1: muscular dystrophy-dystroglycanopathy (congenital with brain and eye anomalies), type A1 (OMIM:236670, 1/1); muscular dystrophy-dystroglycanopathy (congenital with impaired intellectual development), type B, 1 (OMIM:613155, 2/5)
- LIPT2: encephalopathy, neonatal severe, with lactic acidosis and brain abnormalities (OMIM:617668, 1/1)
- CTNNA2: cortical dysplasia, complex, with other brain malformations 9 (OMIM:618174, 4/7)
- IFT140 (intraflagellar transport 140): Cranioectodermal dysplasia 5 (OMIM:621180, 1/1)
- CHAMP1: neurodevelopmental disorder with hypotonia, impaired language, and dysmorphic features (OMIM:616579, 2/5)
- STAG2: Alobar holoprosencephaly (ORPHA:93925, frequent); Semilobar holoprosencephaly (ORPHA:220386, frequent)
- PPP2R5C: Houge-Janssens syndrome 4 (OMIM:621185, 1/13)
- DARS2: Charcot-Marie-tooth disease axonal type 2LL (OMIM:621485, 1/1); Leukoencephalopathy with brain stem and spinal cord involvement-high lactate syndrome (ORPHA:137898, very rare)
- NTNG2 (netrin G2): neurodevelopmental disorder with behavioral abnormalities, absent speech, and hypotonia (OMIM:618718, 11/16)
- LMAN2L: intellectual developmental disorder, autosomal dominant 69 (OMIM:617863, 1/4)
- EXTL3: Skeletal dysplasia-T-cell immunodeficiency-developmental delay syndrome (ORPHA:508533, occasional)
- OFD1: Joubert syndrome 10 (OMIM:300804, 2/2)
